Kdm1a (lysine (K)-specific demethylase 1A) (part 4 of 5)
Mus musculus, TFLink, small- and large-scale evidence

Targets, continued:
Pdgfrb, Pdgfrl, Pdha1, Pdhb, Pdhx, Pdia3, Pdia4, Pdia5, Pdia6, Pdik1l, Pdk1, Pdk2, Pdk3, Pdk4, Pdlim1, Pdlim2, Pdlim3, Pdlim4, Pdlim5, Pdlim7, Pdp1, Pdp2, Pdpk1, Pdpr, Pdrg1,
Pds5a, Pds5b, Pdss1, Pdss2, Pdxdc1, Pdxk, Pdxp, Pdzd11, Pdzd2, Pdzd4, Pdzd7, Pdzd8, Pdzd9, Pdzk1, Pdzrn3, Pdzrn4, Pea15a, Peak1, Pear1, Pebp1, Pebp4, Pecam1, Pecr, Peds1, Pef1,
Peg10, Peg12, Peli1, Peli2, Peli3, Pelo, Pelp1, Pemt, Penk, Pepd, Pepf, Per1, Per2, Per3, Perp, Pes1, Pet100, Pet117, Pex1, Pex10, Pex11a, Pex11b, Pex11g, Pex12, Pex13,
Pex14, Pex16, Pex19, Pex26, Pex3, Pex5, Pex5l, Pex6, Pex7, Pf4, Pfas, Pfdn1, Pfdn2, Pfdn4, Pfdn5, Pfdn6, Pfkfb1, Pfkfb2, Pfkfb3, Pfkfb4, Pfkl, Pfkm, Pfkp, Pfn1, Pfn2,
Pfn3, Pfn4, Pgam1, Pgam5, Pgap1, Pgap2, Pgap3, Pgap4, Pgap6, Pgbd1, Pgbd5, Pgd, Pgf, Pgghg, Pggt1b, Pgk1, Pgk2, Pgls, Pglyrp1, Pglyrp2, Pgm1, Pgm2, Pgm2l1, Pgm3, Pgm5,
Pgp, Pgpep1, Pgpep1l, Pgr, Pgrmc1, Pgrmc2, Pgs1, Phactr1, Phactr2, Phactr3, Phactr4, Phax, Phb1, Phb2, Phc2, Phc3, Pheta1, Pheta2, Phf1, Phf10, Phf11, Phf11b, Phf12, Phf13, Phf14,
Phf19, Phf2, Phf20, Phf20l1, Phf21a, Phf21b, Phf23, Phf24, Phf3, Phf5a, Phf6, Phf7, Phf8, Phgdh, Phip, Phka1, Phka2, Phkb, Phkg1, Phkg2, Phlda1, Phlda2, Phlda3, Phldb1, Phldb2,
Phldb3, Phlpp1, Phlpp2, Phospho1, Phospho2, Phpt1, Phrf1, Phtf1, Phtf2, Phxr2, Phyh, Phyhd1, Phyhip, Phyhipl, Phykpl, Pi16, Pi4k2a, Pi4k2b, Pi4ka, Pi4kb, Pianp, Pias1, Pias2, Pias3, Pias4,
Pibf1, Picalm, Pick1, Pid1, Pidd1, Pierce2, Piezo1, Piezo2, Pif1, Piga, Pigb, Pigc, Pigf, Pigg, Pigh, Pigk, Pigl, Pigm, Pign, Pigo, Pigp, Pigq, Pigs, Pigt, Pigu,
Pigv, Pigw, Pigx, Pigyl, Pigz, Pih1d1, Pih1d2, Pik3ap1, Pik3c2a, Pik3c2b, Pik3c3, Pik3ca, Pik3cb, Pik3cd, Pik3cg, Pik3ip1, Pik3r1, Pik3r2, Pik3r3, Pik3r4, Pik3r5, Pik3r6, Pikfyve, Pilra, Pim2,
Pim3, Pimreg, Pin1, Pin4, Pink1, Pinlyp, Pinx1, Pip4k2a, Pip4k2b, Pip4k2c, Pip4p1, Pip4p2, Pip5k1a, Pip5k1b, Pip5k1c, Pip5kl1, Pipox, Pir, Pisd, Pithd1, Pitpna, Pitpnb, Pitpnc1, Pitpnm1, Pitpnm2,
Pitpnm3, Pitrm1, Pitx1, Pitx2, Pitx3, Piwil1, Piwil2, Piwil4, Pja1, Pja2, Pjvk, Pkd1, Pkd1l2, Pkd1l3, Pkd2, Pkd2l2, Pkdcc, Pkdrej, Pkia, Pkib, Pkig, Pkm, Pkmyt1, Pkn1, Pkn2,
Pkn3, Pknox1, Pknox2, Pkp1, Pkp2, Pkp3, Pkp4, Pla2g10, Pla2g12a, Pla2g15, Pla2g2c, Pla2g2e, Pla2g3, Pla2g4a, Pla2g4e, Pla2g4f, Pla2g5, Pla2g6, Pla2r1, Plaa, Plaat1, Plaat3, Plaat5, Plac8, Plag1,
Plagl1, Plagl2, Plat, Plau, Plaur, Plbd1, Plbd2, Plcb1, Plcb2, Plcb3, Plcb4, Plcd1, Plcd3, Plcd4, Plcg1, Plcg2, Plch2, Plcl1, Plcl2, Plcxd1, Plcxd2, Plcxd3, Pld1, Pld2, Pld3,
Pld4, Pld5, Pld6, Plec, Plek, Plek2, Plekha1, Plekha2, Plekha3, Plekha4, Plekha5, Plekha6, Plekha7, Plekha8, Plekhb1, Plekhb2, Plekhd1, Plekhf1, Plekhf2, Plekhg1, Plekhg2, Plekhg3, Plekhg4, Plekhg5, Plekhg6,
Plekhh1, Plekhh2, Plekhh3, Plekhj1, Plekhm1, Plekhm2, Plekhm3, Plekho1, Plekho2, Plet1, Plgrkt, Plin2, Plin3, Plin4, Plin5, Plk1, Plk2, Plk3, Plk4, Plk5, Pllp, Plod1, Plod2, Plod3, Plp2,
Plpbp, Plpp1, Plpp2, Plpp3, Plpp4, Plpp5, Plpp6, Plpp7, Plppr1, Plppr2, Plppr3, Plppr4, Plrg1, Pls1, Pls3, Plscr1, Plscr2, Plscr3, Pltp, Plvap, Plxdc2, Plxna1, Plxna2, Plxna3, Plxnb1,
Plxnb2, Plxnb3, Plxnc1, Plxnd1, Pm20d2, Pmaip1, Pmel, Pmepa1, Pml, Pmm1, Pmm2, Pmp22, Pmpca, Pmpcb, Pms1, Pms2, Pmvk, Pnck, Pnisr, Pnkd, Pnkp, Pnliprp1, Pnma1, Pnma2, Pnma8b,
Pnn, Pno1, Pnoc, Pnp, Pnpla1, Pnpla2, Pnpla3, Pnpla6, Pnpla7, Pnpla8, Pnpo, Pnpt1, Pnrc1, Pnrc2, Poc1a, Poc1b, Poc5, Podn, Podnl1, Podxl, Podxl2, Pofut1, Pofut2, Pofut4, Pogk,
Poglut1, Poglut2, Poglut3, Pogz, Pola1, Pola2, Polb, Pold1, Pold2, Pold3, Pold4, Poldip2, Poldip3, Pole, Pole2, Pole3, Pole4, Polg, Polg2, Polh, Poli, Polk, Poll, Polm, Poln,
Polq, Polr1a, Polr1b, Polr1c, Polr1d, Polr1e, Polr1f, Polr1g, Polr1h, Polr1has, Polr2a, Polr2b, Polr2c, Polr2d, Polr2e, Polr2f, Polr2g, Polr2h, Polr2i, Polr2j, Polr2k, Polr2l, Polr2m, Polr3a, Polr3b,
Polr3c, Polr3d, Polr3e, Polr3f, Polr3g, Polr3gl, Polr3h, Polr3k, Polrmt, Pom121, Pom121l12, Pom121l2, Pomc, Pomgnt1, Pomgnt2, Pomk, Pomp, Pomt1, Pomt2, Pon2, Pon3, Pop1, Pop4, Pop5, Pop7,
Popdc1, Popdc2, Popdc3, Por, Porcn, Postn, Pot1a, Pot1b, Pou2af1, Pou2af3, Pou2f1, Pou2f2, Pou3f2, Pou4f1, Pou4f3, Pou5f1, Pou5f2, Pou6f1, Ppa1, Ppa2, Ppan, Ppara, Ppard, Ppargc1b, Ppat,
Ppcdc, Ppcs, Ppdpf, Ppef1, Ppef2, Ppfia1, Ppfia2, Ppfia3, Ppfia4, Ppfibp1, Ppfibp2, Pphln1, Ppia, Ppib, Ppic, Ppid, Ppie, Ppif, Ppig, Ppih, Ppil1, Ppil2, Ppil3, Ppil4, Ppil6,
Ppip5k1, Ppip5k2, Ppl, Ppm1a, Ppm1b, Ppm1d, Ppm1e, Ppm1f, Ppm1g, Ppm1h, Ppm1j, Ppm1k, Ppm1l, Ppm1m, Ppme1, Ppox, Ppp1ca, Ppp1cb, Ppp1cc, Ppp1r10, Ppp1r11, Ppp1r12a, Ppp1r12b, Ppp1r12c, Ppp1r13b,
Ppp1r13l, Ppp1r14a, Ppp1r14b, Ppp1r14d, Ppp1r15a, Ppp1r15b, Ppp1r16a, Ppp1r16b, Ppp1r18, Ppp1r1a, Ppp1r1b, Ppp1r2, Ppp1r21, Ppp1r26, Ppp1r35, Ppp1r36, Ppp1r37, Ppp1r3b, Ppp1r3c, Ppp1r3d, Ppp1r3e, Ppp1r3f, Ppp1r42, Ppp1r7, Ppp1r8,
Ppp1r9a, Ppp1r9b, Ppp2ca, Ppp2cb, Ppp2r1a, Ppp2r1b, Ppp2r2a, Ppp2r2b, Ppp2r2c, Ppp2r2d, Ppp2r3a, Ppp2r3c, Ppp2r3d, Ppp2r5a, Ppp2r5b, Ppp2r5c, Ppp2r5d, Ppp2r5e, Ppp3ca, Ppp3cb, Ppp3cc, Ppp3r1, Ppp3r2, Ppp4c, Ppp4r1,
Ppp4r2, Ppp4r3a, Ppp4r3b, Ppp4r4, Ppp5c, Ppp6c, Ppp6r1, Ppp6r3, Pprc1, Ppt1, Ppt2, Pptc7, Ppwd1, Pqbp1, Pradc1, Praf2, Prag1, Pram1, Pramel1, Pramel12, Pramel27, Prc1, Prcc, Prcd, Prcp,
Prdm1, Prdm10, Prdm11, Prdm13, Prdm15, Prdm16, Prdm2, Prdm4, Prdm5, Prdm6, Prdm9, Prdx1, Prdx2, Prdx3, Prdx4, Prdx5, Prdx6, Preb, Prelid1, Prelid2, Prelid3a, Prelid3b, Prelp, Prep, Prepl,
Prex1, Prex2, Prf1, Prg3, Prickle1, Prickle2, Prickle3, Prickle4, Prim1, Prim2, Prima1, Primpol, Prkaa1, Prkaa2, Prkab1, Prkab2, Prkaca, Prkacb, Prkag1, Prkag2, Prkag3, Prkar1a, Prkar1b, Prkar2a, Prkar2b,
Prkca, Prkcb, Prkcd, Prkce, Prkcg, Prkch, Prkci, Prkcq, Prkcsh, Prkcz, Prkd1, Prkd2, Prkd3, Prkdc, Prkg1, Prkg2, Prkn, Prkra, Prkrip1, Prkx, Prl2c1, Prlhr, Prlr, Prm2, Prmt2,
Prmt3, Prmt5, Prmt6, Prmt7, Prmt9, Prn, Prnd, Prnp, Prob1, Proc, Proca1, Procr, Prodh, Prodh2, Prok2, Prorp, Prorsd1, Pros1, Proser1, Proser2, Proser3, Prox1, Prox2, Prpf18, Prpf19,
Prpf3, Prpf31, Prpf38a, Prpf38b, Prpf39, Prpf4, Prpf40a, Prpf40b, Prpf4b, Prpf6, Prpf8, Prps1, Prps1l3, Prps2, Prpsap1, Prpsap2, Prr11, Prr12, Prr13, Prr14, Prr14l, Prr15, Prr15l, Prr18, Prr19,
Prr23a1, Prr23a2, Prr23a3, Prr3, Prr33, Prr36, Prr5, Prr5l, Prr7, Prrc1, Prrc2a, Prrc2b, Prrc2c, Prrg1, Prrg2, Prrg3, Prrg4, Prrt1, Prrt1b, Prrt2, Prrt3, Prrt4, Prrx1, Prrx2, Prss12,
Prss16, Prss23, Prss30, Prss32, Prss33, Prss35, Prss36, Prss38, Prss41, Prss43, Prss44, Prss46, Prss48, Prss50, Prss54, Prss55, Prss57, Prss8, Prtg, Prtn3, Prune1, Prune2, Prx, Prxl2a, Prxl2b,
Prxl2c, Psap, Psat1, Psd, Psd3, Psd4, Psen1, Psen2, Psenen, Psg17, Psip1, Pskh1, Psma1, Psma2, Psma3, Psma4, Psma5, Psma6, Psma7, Psma8, Psmb1, Psmb2, Psmb3, Psmb4, Psmb5,
Psmb6, Psmb7, Psmb8, Psmb9, Psmc1, Psmc2, Psmc3, Psmc3ip, Psmc4, Psmc5, Psmc6, Psmd1, Psmd10, Psmd11, Psmd12, Psmd13, Psmd14, Psmd2, Psmd3, Psmd4, Psmd5, Psmd6, Psmd7, Psmd8, Psmd9,
Psme1, Psme2, Psme3, Psme3ip1, Psme4, Psmf1, Psmg1, Psmg2, Psmg3, Psmg4, Psors1c2, Pspc1, Psph, Psrc1, Pstk, Pstpip1, Pstpip2, Ptafr, Ptbp1, Ptbp2, Ptbp3, Ptcd1, Ptcd2, Ptcd3, Ptch1,
Ptch2, Ptcra, Ptdss1, Ptdss2, Pten, Pter, Ptf1a, Ptgds, Ptger1, Ptger3, Ptger4, Ptges, Ptges2, Ptges3, Ptges3l, Ptgfr, Ptgfrn, Ptgir, Ptgis, Ptgr2, Ptgr3, Ptgs1, Ptgs2, Pth1r, Pthlh,
Ptk2, Ptk2b, Ptk7, Ptma, Ptms, Ptn, Ptov1, Ptp4a1, Ptp4a2, Ptp4a3, Ptpa, Ptpdc1, Ptpn1, Ptpn11, Ptpn12, Ptpn13, Ptpn14, Ptpn18, Ptpn2, Ptpn21, Ptpn22, Ptpn23, Ptpn3, Ptpn4, Ptpn5,
Ptpn6, Ptpn7, Ptpn9, Ptpra, Ptprc, Ptprd, Ptpre, Ptprf, Ptprg, Ptprj, Ptprk, Ptprm, Ptprn2, Ptprr, Ptprs, Ptprt, Ptpru, Ptprz1, Ptrh1, Ptrh2, Ptrhd1, Pts, Pttg1, Pttg1ip, Ptx3,
Puf60, Pum1, Pum2, Pum3, Pura, Purb, Purg, Pus1, Pus10, Pus3, Pus7, Pus7l, Pusl1, Pvr, Pwp1, Pwp2, Pwwp2a, Pwwp2b, Pwwp3a, Pwwp3b, Pxdc1, Pxdn, Pxk, Pxmp2, Pxmp4,
Pxn, Pxylp1, Pycard, Pycr1, Pycr2, Pygb, Pygl, Pygm, Pygo1, Pygo2, Pym1, Pyroxd1, Pyroxd2, Pyurf, Qars1, Qdpr, Qki, Qng1, Qpctl, Qrfp, Qrfpr, Qrfprl, Qrich1, Qrsl1, Qser1,
Qsox1, Qsox2, Qtgal, Qtman, Qtrt1, Qtrt2, R3hcc1, R3hcc1l, R3hdm1, R3hdm2, R3hdm4, R3hdml, Rab10, Rab11a, Rab11b, Rab11fip1, Rab11fip2, Rab11fip3, Rab11fip4, Rab11fip5, Rab12, Rab13, Rab14, Rab15, Rab17,
Rab18, Rab1a, Rab1b, Rab20, Rab21, Rab22a, Rab23, Rab24, Rab25, Rab26, Rab27a, Rab27b, Rab28, Rab29, Rab2a, Rab2b, Rab30, Rab31, Rab32, Rab33b, Rab34, Rab35, Rab36, Rab37, Rab38,
Rab39a, Rab39b, Rab3a, Rab3b, Rab3c, Rab3d, Rab3gap1, Rab3gap2, Rab3il1, Rab3ip, Rab40b, Rab40c, Rab42, Rab43, Rab44, Rab4a, Rab4b, Rab5a, Rab5b, Rab5c, Rab5if, Rab6a, Rab6b, Rab7, Rab7b,
Rab8a, Rab8b, Rab9, Rabac1, Rabep1, Rabep2, Rabepk, Rabgap1, Rabgap1l, Rabgef1, Rabggta, Rabggtb, Rabif, Rabl2, Rabl3, Rabl6, Rac1, Rac2, Rac3, Racgap1, Rack1, Rad1, Rad17, Rad18, Rad21,
Rad23a, Rad23b, Rad50, Rad51, Rad51ap1, Rad51ap2, Rad51b, Rad51c, Rad51d, Rad52, Rad54b, Rad54l, Rad54l2, Rad9a, Rad9b, Radil, Rae1, Raet1e, Raf1, Rag1, Rag2, Rai1, Rai14, Rala, Ralb,
Ralbp1, Ralgapa1, Ralgapa2, Ralgapb, Ralgds, Ralgps1, Ralgps2, Raly, Ramac, Ramacl, Ramp1, Ramp2, Ramp3, Ran, Ranbp1, Ranbp10, Ranbp17, Ranbp2, Ranbp3, Ranbp6, Ranbp9, Rangap1, Rangrf, Rap1a, Rap1b,
Rap1gap, Rap1gap2, Rap1gds1, Rap2a, Rap2c, Rapgef1, Rapgef2, Rapgef3, Rapgef4, Rapgef6, Rapgefl1, Raph1, Rapsn, Rara, Rarb, Rarg, Rarres1, Rarres2, Rars1, Rars2, Rasa1, Rasa2, Rasa3, Rasa4, Rasal1,
Rasal2, Rasal3, Rasd1, Rasd2, Rasef, Rasgef1a, Rasgef1b, Rasgef1c, Rasgrf2, Rasgrp1, Rasgrp2, Rasgrp3, Rasgrp4, Rasl10b, Rasl11a, Rasl11b, Rasl12, Rasl2-9, Rassf1, Rassf2, Rassf3, Rassf4, Rassf5, Rassf7, Rassf8,
Raver1, Raver2, Rax, Rb1, Rb1cc1, Rbak, Rbbp4, Rbbp5, Rbbp6, Rbbp7, Rbbp8, Rbbp9, Rbck1, Rbfa, Rbfox2, Rbfox3, Rbis, Rbks, Rbl1, Rbl2, Rbm10, Rbm11, Rbm12, Rbm12b1, Rbm12b2,
Rbm14, Rbm15, Rbm15b, Rbm17, Rbm18, Rbm19, Rbm20, Rbm22, Rbm24, Rbm25, Rbm26, Rbm27, Rbm3, Rbm33, Rbm34, Rbm38, Rbm39, Rbm4, Rbm41, Rbm42, Rbm43, Rbm44, Rbm45, Rbm46, Rbm47,
Rbm48, Rbm4b, Rbm5, Rbm6, Rbm7, Rbm8a, Rbms1, Rbms2, Rbms3, Rbmx, Rbmx2, Rbmxl1, Rbp4, Rbp7, Rbpj, Rbpjl, Rbpms, Rbpms2, Rbsn, Rbx1, Rc3h1, Rc3h2, Rcan1, Rcan2, Rcan3,
Rcbtb1, Rcbtb2, Rcc1, Rcc1l, Rcc2, Rccd1, Rce1, Rchy1, Rcl1, Rcn1, Rcn2, Rcn3, Rcor1, Rcor2, Rcor3, Rcsd1, Rdh10, Rdh11, Rdh12, Rdh13, Rdh14, Rdh16f2, Rdh5, Rdm1, Rdx,
Rec114, Reck, Recql, Recql4, Recql5, Reep2, Reep3, Reep4, Reep5, Reep6, Rela, Relb, Relch, Rell1, Rell2, Reln, Relt, Rem2, Ren1, Renbp, Rep15, Repin1, Reps1, Reps2, Rer1,
Rere, Rerg, Resf1, Rest, Retreg1, Retreg2, Retreg3, Retsat, Rev1, Rev3l, Rex1bd, Rexo1, Rexo2, Rexo4, Rexo5, Rfc1, Rfc2, Rfc3, Rfc4, Rfc5, Rfesd, Rffl, Rfk, Rflna, Rflnb,
Rfng, Rft1, Rftn1, Rfwd3, Rfx1, Rfx2, Rfx3, Rfx5, Rfx7, Rfx8, Rfxank, Rfxap, Rgcc, Rgl1, Rgl2, Rgl3, Rgma, Rgmb, Rgp1, Rgs1, Rgs10, Rgs11, Rgs12, Rgs14, Rgs16,
Rgs17, Rgs18, Rgs19, Rgs2, Rgs20, Rgs22, Rgs3, Rgs4, Rgs6, Rgs7, Rgs8, Rgs9, Rgs9bp, Rhbdd1, Rhbdd2, Rhbdd3, Rhbdf1, Rhbdf2, Rhbdl1, Rhbdl2, Rhbdl3, Rhcg, Rhd, Rheb, Rhebl1,
Rhno1, Rhoa, Rhob, Rhobtb1, Rhobtb2, Rhobtb3, Rhoc, Rhod, Rhof, Rhog, Rhoh, Rhoj, Rhoq, Rhot1, Rhot2, Rhou, Rhov, Rhpn1, Rhpn2, Ribc1, Ribc2, Ric1, Ric3, Ric8a, Ric8b,
Rictor, Rida, Rif1, Rigi, Riiad1, Rilp, Rilpl1, Rilpl2, Rimbp2, Rimkla, Rimklb, Rims1, Rims2, Rims3, Rims4, Rin1, Rin2, Rin3, Ring1, Rinl, Rint1, Riok1, Riok2, Riok3, Riox1,
Riox2, Ripk1, Ripk2, Ripk3, Ripk4, Ripor1, Ripor2, Ripor3, Ripply1, Ripply2, Ripply3, Rit1, Rita1, Rlf, Rlim, Rln1, Rmc1, Rmdn1, Rmdn3, Rmi1, Rmi2, Rmnd1, Rmnd5a, Rmnd5b, Rmp64,
Rnase10, Rnase13, Rnase4, Rnase6, Rnaseh1, Rnaseh2a, Rnaseh2b, Rnaseh2c, Rnasek, Rnasel, Rnaset2a, Rnaset2b, Rnd1, Rnd2, Rnd3, Rnf10, Rnf103, Rnf11, Rnf111, Rnf112, Rnf113a1, Rnf113a2, Rnf114, Rnf115, Rnf121,
Rnf122, Rnf123, Rnf126, Rnf128, Rnf13, Rnf130, Rnf135, Rnf138, Rnf139, Rnf14, Rnf141, Rnf144a, Rnf144b, Rnf145, Rnf146, Rnf149, Rnf152, Rnf157, Rnf166, Rnf167, Rnf168, Rnf169, Rnf17, Rnf170, Rnf181,
Rnf182, Rnf185, Rnf187, Rnf19a, Rnf19b, Rnf2, Rnf20, Rnf207, Rnf208, Rnf212, Rnf213, Rnf214, Rnf215, Rnf216, Rnf217, Rnf220, Rnf224, Rnf225, Rnf227, Rnf24, Rnf25, Rnf26, Rnf31, Rnf32, Rnf34,
Rnf38, Rnf39, Rnf4, Rnf40, Rnf41, Rnf43, Rnf44, Rnf5, Rnf6, Rnf7, Rnf7l, Rnf8, Rnft1, Rnft2, Rngtt, Rnh1, Rnls, Rnmt, Rnpc3, Rnpep, Rnpepl1, Rnps1, Ro60, Robo1, Robo2,
Robo3, Rock1, Rock2, Rogdi, Rom1, Romo1, Ropn1, Ropn1l, Ror1, Ror2, Rora, Rorb, Rorc, Rp2, Rp9, Rpa1, Rpa3, Rpain, Rpap1, Rpap2, Rpap3, Rpe, Rpf1, Rpf2, Rpgr,
Rpgrip1, Rpgrip1l, Rph3a, Rph3al, Rpia, Rpl10, Rpl10a, Rpl10l, Rpl11, Rpl12, Rpl13, Rpl13a, Rpl14, Rpl15, Rpl17, Rpl18, Rpl18a, Rpl19, Rpl21, Rpl22, Rpl22l1, Rpl23, Rpl23a, Rpl24, Rpl26,
Rpl27, Rpl27a, Rpl28, Rpl29, Rpl3, Rpl30, Rpl31, Rpl32, Rpl34, Rpl35, Rpl35a, Rpl36, Rpl36a, Rpl37, Rpl37a, Rpl38, Rpl39, Rpl3l, Rpl4, Rpl41, Rpl5, Rpl6, Rpl7, Rpl7a, Rpl7l1,
Rpl8, Rpl9, Rpl9-ps1, Rplp0, Rplp1, Rplp2, Rpn1, Rpn2, Rpp14, Rpp21, Rpp25, Rpp25l, Rpp30, Rpp38, Rpp40, Rprd1a, Rprd1b, Rprd2, Rprm, Rprml, Rps10, Rps11, Rps12, Rps13, Rps14,
Rps15, Rps15a, Rps16, Rps17, Rps18, Rps18-ps6, Rps19, Rps19bp1, Rps2, Rps20, Rps21, Rps23, Rps23rg1, Rps24, Rps25, Rps26, Rps27, Rps27a, Rps27l, Rps28, Rps29, Rps3, Rps3a1, Rps4x, Rps5,
Rps6, Rps6ka1, Rps6ka2, Rps6ka3, Rps6ka4, Rps6ka5, Rps6ka6, Rps6kb1, Rps6kb2, Rps6kc1, Rps6kl1, Rps7, Rps8, Rps9, Rpsa, Rptor, Rpusd1, Rpusd2, Rpusd3, Rpusd4, Rrad, Rraga, Rragb, Rragc, Rragd,
Rras, Rras2, Rrbp1, Rreb1, Rrm1, Rrm2, Rrm2b, Rrn3, Rrp1, Rrp12, Rrp15, Rrp1b, Rrp36, Rrp7a, Rrp8, Rrp9, Rrs1, Rsad1, Rsad2, Rsbn1, Rsbn1l, Rsf1, Rskr, Rsl1, Rsl1d1,
Rsl24d1, Rslcan18, Rsph3a, Rsph3b, Rsph4a, Rsph6a, Rsph9, Rspo2, Rspo4, Rspry1, Rsrc1, Rsrc2, Rsrp1, Rsu1, Rtbdn, Rtca, Rtcb, Rtel1, Rtf1, Rtf2, Rtkn, Rtkn2, Rtl3, Rtl5, Rtl6,
Rtl8b, Rtl8c, Rtn1, Rtn2, Rtn3, Rtn4, Rtn4ip1, Rtn4r, Rtn4rl1, Rtn4rl2, Rtp4, Rtraf, Rttn, Rubcn, Rubcnl, Rufy1, Rufy2, Rufy3, Rufy4, Rundc1, Rundc3a, Rundc3b, Runx1t1, Runx2, Runx3,
Rusc1, Rusc2, Rusf1, Ruvbl1, Ruvbl2, Rwdd1, Rwdd2a, Rwdd2b, Rwdd3, Rwdd4a, Rxfp1, Rxfp3, Rxra, Rxrb, Rxylt1, Rybp, Ryk, Ryr1, Ryr2, Ryr3, S100a1, S100a10, S100a13, S100a16, S100a2,
S100a3, S100a4, S100a5, S100a6, S100pbp, S1pr1, S1pr2, S1pr3, S1pr5, Saal1, Sac3d1, Sack1a, Sack1b, Sack1d, Sack1e, Sack1f, Sack1g, Sack1h, Sacm1l, Sacs, Sae1, Safb, Safb2, Sag, Sall2,
Sall3, Sall4, Samd1, Samd10, Samd12, Samd13, Samd14, Samd15, Samd3, Samd4, Samd5, Samd7, Samd8, Samd9l, Samhd1, Samm50, Samsn1, Samtor, Sanbr, Sap25, Sap30, Sap30bp, Sap30l, Sapcd2, Sar1a,
Sar1b, Saraf, Sardh, Sarm1, Sarnp, Sars1, Sars2, Sart1, Sart3, Sash1, Sash3, Sass6, Sat1, Sat2, Satb1, Satb2, Sav1, Saxo1, Saxo2, Saxo6, Saysd1, Sbds, Sbf1, Sbf2, Sbk1,
Sbk2, Sbno1, Sbno2, Sbspon, Sc5d, Scaf1, Scaf11, Scaf4, Scaf8, Scai, Scamp2, Scamp3, Scamp4, Scamp5, Scand1, Scap, Scara3, Scara5, Scarb1, Scarb2, Scarf1, Scarf2, Scart2, Sccpdh, Scd1,
Scd2, Scd4, Scel, Scfd1, Scfd2, Scg2, Scg3, Scg5, Scgb1a1, Scgb1c1, Schip1, Scimp, Scin, Sclt1, Scly, Scmh1, Scml2, Scml4, Scn1a, Scn1b, Scn2a, Scn3a, Scn3b, Scn5a, Scn8a,
Scn9a, Scnm1, Scnn1a, Scnn1g, Sco1, Sco2, Scoc, Scp2, Scpep1, Scrib, Scrn2, Scrn3, Scrt1, Scrt2, Sct, Scube1, Scube2, Scube3, Scx, Scyl1, Scyl2, Scyl3, Sdad1, Sdc1, Sdc2,
Sdc3, Sdc4, Sdcbp, Sdcbp2, Sdccag8, Sde2, Sdf2, Sdf2l1, Sdf4, Sdha, Sdhaf2, Sdhaf3, Sdhaf4, Sdhb, Sdhc, Sdhd, Sdk1, Sdk2, Sdr42e1, Sec11a, Sec11c, Sec13, Sec14l1, Sec14l2, Sec14l5,
Sec16a, Sec16b, Sec22a, Sec22b, Sec22c, Sec23a, Sec23b, Sec23ip, Sec24a, Sec24b, Sec24c, Sec24d, Sec31a, Sec61a1, Sec61a2, Sec61b, Sec61bl, Sec61g, Sec62, Sec63, Secisbp2, Secisbp2l, Sectm1b, Seh1l, Sel1l,
Sel1l3, Selenbp1, Selenof, Selenoh, Selenoi, Selenok, Selenom, Selenon, Selenoo, Selenop, Selenos, Selenot, Selenow, Sell, Selp, Selplg, Sem1, Sema3a, Sema3b, Sema3c, Sema3d, Sema3e, Sema3f, Sema3g, Sema4a,
Sema4b, Sema4d, Sema4f, Sema4g, Sema5a, Sema5b, Sema6a, Sema6b, Sema6c, Sema6d, Sema7a, Senp1, Senp2, Senp3, Senp5, Senp6, Senp7, Senp8, Sephs1, Sephs2, Sepsecs, Septin1, Septin10, Septin11, Septin2,
Septin3, Septin4, Septin5, Septin6, Septin7, Septin8, Septin9, Serac1, Serbp1, Serf1, Serf2, Sergef, Serhl, Serinc1, Serinc2, Serinc3, Serinc4, Serinc5, Serp1, Serp2, Serpina3f, Serpina3g, Serpina3i, Serpinb1a, Serpinb5,
Serpinb6a, Serpinb6c, Serpinb8, Serpinb9, Serpine1, Serpine2, Serpinf1, Serping1, Serpinh1, Serpini1, Sertad1, Sertad2, Sertad3, Sertad4, Sertm1, Sesn1, Sesn2, Sesn3, Sestd1, Set, Setbp1, Setd1a, Setd1b, Setd2, Setd3,
Setd5, Setd6, Setd7, Setdb2, Setmar, Setx, Sez6, Sez6l, Sez6l2, Sf1, Sf3a1, Sf3a2, Sf3a3, Sf3b1, Sf3b2, Sf3b3, Sf3b4, Sf3b6, Sfi1, Sfmbt1, Sfmbt2, Sfn, Sfpq, Sfr1, Sfrp1,
Sfrp2, Sfrp4, Sfswap, Sft2d1, Sft2d2, Sfxn1, Sfxn2, Sfxn3, Sfxn4, Sfxn5, Sgca, Sgcb, Sgcd, Sgce, Sgf29, Sgip1, Sgk1, Sgk3, Sgms1, Sgms2, Sgo1, Sgo2, Sgpl1, Sgpp1, Sgpp2,
Sgsh, Sgsm2, Sgsm3, Sgta, Sgtb, Sh2b1, Sh2b2, Sh2b3, Sh2d1a, Sh2d1b1, Sh2d2a, Sh2d3c, Sh2d4a, Sh2d5, Sh2d6, Sh3bgr, Sh3bgrl, Sh3bgrl2, Sh3bgrl3, Sh3bp1, Sh3bp2, Sh3bp4, Sh3bp5, Sh3bp5l, Sh3d19,
Sh3gl1, Sh3gl2, Sh3gl3, Sh3glb1, Sh3glb2, Sh3kbp1, Sh3pxd2a, Sh3pxd2b, Sh3rf1, Sh3rf2, Sh3rf3, Sh3tc1, Sh3yl1, Shank1, Shank2, Shank3, Sharpin, Shb, Shc1, Shc2, Shc3, Shc4, Shcbp1, Shcbp1l, She,
Shf, Shfl, Shisa2, Shisa3, Shisa4, Shisa5, Shisa6, Shisa7, Shisa8, Shisal1, Shisal2a, Shkbp1, Shld1, Shld2, Shmt1, Shmt2, Shoc2, Shox2, Shpk, Shprh, Shq1, Shroom1, Shroom2, Shroom3, Siae,
Siah1a, Siah1b, Siah2, Siah3, Sidt1, Sidt2, Sigirr, Siglec1, Siglech, Siglecl2, Sigmar1, Sik1, Sik2, Sik3, Sike1, Sil1, Sim1, Simc1, Sin3a, Sin3b, Sinhcaf, Sipa1, Sipa1l1, Sipa1l3, Sir2l1,
Siral2, Sirpa, Sirt1, Sirt2, Sirt3, Sirt4, Sirt6, Sirt7, Sit1, Siva1, Six1, Six2, Six3, Six4, Six5, Ska1, Ska2, Ska3, Skap1, Skap2, Ski, Skic2, Skic3, Skic8, Skida1,
Skil, Skor1, Skp1, Skp2, Sla, Sla2, Slain1, Slain2, Slamf1, Slamf6, Slamf9, Slbp, Slc10a3, Slc10a4, Slc10a6, Slc10a7, Slc11a1, Slc11a2, Slc12a2, Slc12a4, Slc12a5, Slc12a6, Slc12a7, Slc12a8, Slc12a9,
Slc13a2, Slc13a4, Slc13a5, Slc14a1, Slc15a2, Slc15a3, Slc15a4, Slc16a1, Slc16a10, Slc16a11, Slc16a13, Slc16a14, Slc16a3, Slc16a4, Slc16a5, Slc16a6, Slc16a9, Slc17a4, Slc17a5, Slc17a6, Slc17a7, Slc17a8, Slc17a9, Slc18a1, Slc18a2,
Slc18b1, Slc19a1, Slc19a2, Slc19a3, Slc1a1, Slc1a2, Slc1a3, Slc1a4, Slc1a5, Slc1a6, Slc20a1, Slc20a2, Slc22a14, Slc22a15, Slc22a16, Slc22a17, Slc22a20, Slc22a21, Slc22a23, Slc22a4, Slc22a5, Slc23a2, Slc23a4, Slc24a1, Slc24a2,
Slc24a3, Slc24a4, Slc24a5, Slc25a1, Slc25a10, Slc25a11, Slc25a12, Slc25a13, Slc25a14, Slc25a15, Slc25a16, Slc25a17, Slc25a18, Slc25a19, Slc25a20, Slc25a22, Slc25a23, Slc25a24, Slc25a25, Slc25a26, Slc25a27, Slc25a28, Slc25a29, Slc25a3, Slc25a30,
Slc25a31, Slc25a32, Slc25a33, Slc25a34, Slc25a35, Slc25a36, Slc25a38, Slc25a39, Slc25a4, Slc25a40, Slc25a42, Slc25a43, Slc25a44, Slc25a45, Slc25a46, Slc25a48, Slc25a5, Slc25a51, Slc25a53, Slc26a11, Slc26a2, Slc26a4, Slc26a5, Slc26a6, Slc26a7,
Slc27a1, Slc27a2, Slc27a3, Slc27a4, Slc27a6, Slc28a2, Slc28a3, Slc29a1, Slc29a2, Slc29a3, Slc29a4, Slc2a1, Slc2a13, Slc2a3, Slc2a4, Slc2a5, Slc2a6, Slc2a7, Slc2a8, Slc2a9, Slc30a1, Slc30a10, Slc30a2, Slc30a3, Slc30a4,
Slc30a5, Slc30a6, Slc30a7, Slc30a9, Slc31a1, Slc31a2, Slc32a1, Slc33a1, Slc33a2, Slc34a2, Slc34a3, Slc35a1, Slc35a2, Slc35a3, Slc35a4, Slc35a5, Slc35b1, Slc35b2, Slc35b3, Slc35b4, Slc35c1, Slc35d1, Slc35d2, Slc35d3, Slc35e1,
Slc35e2, Slc35e3, Slc35e4, Slc35f1, Slc35f2, Slc35f3, Slc35f4, Slc35f5, Slc35f6, Slc35g1, Slc35g2, Slc35h1, Slc36a1, Slc36a2, Slc36a4, Slc37a1, Slc37a2, Slc37a3, Slc37a4, Slc38a1, Slc38a10, Slc38a11, Slc38a12, Slc38a2, Slc38a3,
Slc38a6, Slc38a7, Slc38a8, Slc38a9, Slc39a1, Slc39a10, Slc39a11, Slc39a13, Slc39a14, Slc39a2, Slc39a3, Slc39a4, Slc39a6, Slc39a7, Slc39a8, Slc39a9, Slc3a2, Slc40a1, Slc41a1, Slc41a2, Slc41a3, Slc43a1, Slc43a2, Slc43a3, Slc44a1,
Slc44a2, Slc44a3, Slc44a4, Slc45a1, Slc45a2, Slc45a3, Slc45a4, Slc46a1, Slc46a3, Slc47a1, Slc47a2, Slc48a1, Slc49a3, Slc49a4, Slc4a11, Slc4a1ap, Slc4a2, Slc4a3, Slc4a4, Slc4a5, Slc4a7, Slc4a8, Slc50a1, Slc52a2, Slc52a3,
Slc5a11, Slc5a3, Slc5a5, Slc5a6, Slc5a8, Slc5a9, Slc60a1, Slc60a2a, Slc60a2b, Slc60a2c, Slc61a1, Slc66a1, Slc66a2, Slc66a3, Slc67a2, Slc68a1, Slc68a2, Slc6a11, Slc6a16, Slc6a17, Slc6a19, Slc6a20a, Slc6a21, Slc6a4, Slc6a6,
Slc6a7, Slc6a8, Slc6a9, Slc71a2, Slc72a1, Slc75a1, Slc7a1, Slc7a11, Slc7a2, Slc7a3, Slc7a4, Slc7a5, Slc7a6, Slc7a6os, Slc7a7, Slc7a8, Slc8a2, Slc8b1, Slc9a1, Slc9a2, Slc9a3, Slc9a5, Slc9a6, Slc9a7, Slc9a8,
Slc9a9, Slc9b1, Slc9b2, Slc9d1, Slco1a5, Slco2a1, Slco2b1, Slco3a1, Slco4a1, Slco4c1, Slco5a1, Slco6d1, Slf1, Slf2, Slfn14, Slfn3, Slfn4, Slfn5, Slfn8, Slfn9, Slirp, Slit2, Slit3, Slitrk3, Slitrk5,
Slk, Slmap, Slpi, Sltm, Slu7, Slx1b, Slx4, Slx4ip, Slx9, Smad1, Smad2, Smad3, Smad4, Smad5, Smad6, Smad7, Smad9, Smagp, Smap1, Smap2, Smarca4, Smarca5, Smarcad1, Smarcal1, Smarcb1,
Smarcc1, Smarcc2, Smarcd1, Smarcd2, Smarcd3, Smarce1, Smc1a, Smc1b, Smc2, Smc3, Smc4, Smc5, Smc6, Smchd1, Smco2, Smco3, Smcr8, Smdt1, Smg1, Smg5, Smg6, Smg7, Smg8, Smg9, Smim1,
Smim10l1, Smim10l2a, Smim11, Smim12, Smim13, Smim14, Smim17, Smim19, Smim20, Smim24, Smim26, Smim29, Smim3, Smim30, Smim33, Smim43, Smim45, Smim5, Smim7, Smim8, Smn1, Smndc1, Smo, Smoc1, Smoc2,
Smox, Smpd1, Smpd2, Smpd3, Smpd4, Smpd5, Smpdl3b, Sms, Smtn, Smu1, Smurf1, Smurf2, Smyd2, Smyd3, Smyd4, Smyd5, Snai1, Snai2, Snai3, Snap23, Snap29, Snap47, Snap91, Snapc1, Snapc2,
Snapc3, Snapc4, Snapc5, Snapin, Snca, Sncaip, Sncb, Snd1, Sned1, Snf8, Snhg11, Snhg16, Snip1, Snn, Snph, Snrk, Snrnp200, Snrnp25, Snrnp27, Snrnp35, Snrnp40, Snrnp48, Snrnp70, Snrpa, Snrpa1,
Snrpb, Snrpb2, Snrpc, Snrpd1, Snrpd2, Snrpd3, Snrpe, Snrpf, Snrpg, Snta1, Sntb1, Sntb2, Sntg1, Sntg2, Snu13, Snupn, Snw1, Snx1, Snx10, Snx11, Snx12, Snx13, Snx14, Snx15, Snx16,
Snx17, Snx18, Snx19, Snx2, Snx20, Snx21, Snx22, Snx24, Snx25, Snx27, Snx29, Snx3, Snx30, Snx31, Snx32, Snx33, Snx4, Snx5, Snx6, Snx7, Snx8, Snx9, Soat1, Soat2, Sobp,
Socs1, Socs2, Socs3, Socs4, Socs5, Socs6, Socs7, Sod1, Sod2, Sohlh2, Son, Sorbs1, Sorbs2, Sorcs1, Sorcs2, Sord, Sorl1, Sort1, Sos1, Sos2, Sowaha, Sowahb, Sowahc, Sox11, Sox12
